# central precocious puberty 2

Organism: Danio rerio
Source: Alliance of Genome Resources disease annotations
Evidence codes: IEA electronic annotation

A central precocious puberty that has material basis in heterozygous mutation on the paternal allele of the MKRN3 gene on chromosome 15q11.2.

Associated genes (1):
- mkrn1 (makorin, ring finger protein, 1): implicated via orthology, IEA based on MKRN3 (Hsa), Mkrn3 (Mmu)

Identifier: DOID:0112309
Synonyms: CPPB2; MKRN3-RELATED CONDITION; MKRN3-RELATED DISORDERS
Parent terms: is a autosomal dominant disease; is a central precocious puberty
